C
Caenorhabditis elegans, Alliance of Genome Resources curated wild-type expression

Embryonic founder cell

Identifier: WBbt:0003810
Parent terms: is a somatic blastomere

Genes expressed here (21):
- ftt-2 (14-3-3 domain-containing protein;14-3-3-like protein 2): (Nematoda Life Stage, RNA in situ) PMID:9171285
- sun-1 (Sun domain-containing protein 1): (Nematoda Life Stage, immunohistochemistry) PMID:15100407
- mes-3 (Polycomb protein mes-3): (Nematoda Life Stage, immunohistochemistry) PMID:11729149
- spn-4 (RRM domain-containing protein): (Nematoda Life Stage, RNA in situ) PMID:12702662
- plp-1 (Transcriptional activator plp-1): (Nematoda Life Stage, immunohistochemistry) PMID:19084000
- aldo-2 (Fructose-bisphosphate aldolase 2): (Nematoda Life Stage, in situ reporter) PMID:11997343
- nhr-2 (Nuclear hormone receptor family member nhr-2): (Nematoda Life Stage, immunohistochemistry) PMID:9133437
- mex-1 (C3H1-type domain-containing protein): (Nematoda Life Stage, RNA in situ) PMID:9043088
- pal-1 (Homeobox protein pal-1): (Nematoda Life Stage, immunohistochemistry) PMID:8861906
- sdz-4 (F-box domain-containing protein): (Nematoda Life Stage, in situ reporter) PMID:15581881
- skn-1 (BZIP domain-containing protein;Protein skinhead-1): (Nematoda Life Stage, immunohistochemistry) PMID:8348611
- sdz-33 (F-box associated domain-containing protein sdz-33): (Nematoda Life Stage, in situ reporter) PMID:15581881
- apx-1 (Anterior pharynx in excess protein 1;Delta-like protein;EGF-like domain-containing protein): (Nematoda Life Stage, RNA in situ) PMID:8674418
- sdn-1 (Syndecan;putative syndecan): (Nematoda Life Stage, in situ reporter) PMID:25344071
- scc-1 (Sister chromatid cohesion protein 1): (Nematoda Life Stage, immunohistochemistry) PMID:12808038
- mom-2 (Protein mom-2): (8-cell embryo Ce, RNA in situ) PMID:28049659
- mrg-1 (Mortality factor related protein 1): (Nematoda Life Stage, immunohistochemistry) PMID:17215300
- gpa-16 (Guanine nucleotide-binding protein alpha-16 subunit): (Nematoda Life Stage, RNA in situ) PMID:12702662
- inx-3 (Innexin-3): (Nematoda Life Stage, immunohistochemistry) PMID:12679112
- sdz-36 (SKN-1 Dependent Zygotic transcript): (Nematoda Life Stage, in situ reporter) PMID:15581881
- gld-1 (Female germline-specific tumor suppressor gld-1): (Nematoda Life Stage, RNA in situ) PMID:8948583; (Nematoda Life Stage, immunohistochemistry) PMID:8948583
